GO term: FAD-dependent H3K4me/H3K4me3 demethylase activity
Species: Mus musculus
Database: Gene Ontology annotations
Description: Catalysis of the removal of a methyl group from a di- or a monomethyl-lysine residue at position 4 of the histone H3 protein. This is a flavin adenine dinucleotide (FAD)-dependent amine oxidation reaction.
Identifier: GO:0140682
Synonyms: histone H3-di/monomethyl-lysine-4 FAD-dependent demethylase activity
Parent terms: is a oxidoreductase activity, acting on paired donors, with incorporation or reduction of molecular oxygen; is a histone H3K4 demethylase activity
Aspect: molecular function
Evidence codes: IBA biological aspect of ancestor; IDA direct assay; IEA electronic annotation; ISO sequence orthology; ISS sequence or structural similarity

Genes annotated directly (2):
- Kdm1b (lysine (K)-specific demethylase 1B): enables, IDA PMID:19407342; IDA PMID:19727073; IEA; ISS; 1 more
- Kdm1a (lysine (K)-specific demethylase 1A): enables, IDA PMID:24843136; IEA; ISS; IBA; 1 more
